Porcine Reproductive and Respiratory Syndrome
Rattus norvegicus, Rat Genome Database disease ontology annotations

A syndrome characterized by outbreaks of late term abortions, high numbers of stillbirths and mummified or weak newborn piglets, and respiratory disease in young unweaned and weaned pigs. It is caused by PORCINE RESPIRATORY AND REPRODUCTIVE SYNDROME VIRUS. (Radostits et al., Veterinary Medicine, 8th ed, p1048)

Identifier: DOID:9000684
Synonyms: Blue Eared Pig Disease; Mystery Swine Disease; Porcine Epidemic Abortion and Respiratory Syndrome; PRRS; Swine Infertility and Respiratory Syndrome
Parent terms: is a syndrome; is a Arterivirus Infections; is a Swine Diseases
Evidence codes: ISO sequence orthology

Genes annotated directly (2):
- Cd163 (CD163 molecule): ameliorates, ISO PMID:30745836 | susceptibility, ISO PMID:27847356
- Irak3 (interleukin-1 receptor-associated kinase 3): ISO PMID:26022073
